Organism: Homo sapiens
Source: Harmonizome dataset HMDB Metabolites of Enzymes
Set type: metabolite
Association: protein-metabolite associations by manual literature curation
Measurement: association by literature curation

Genes (34):
- APOA4 (apolipoprotein A4)
- P4HB (prolyl 4-hydroxylase subunit beta)
- LPL (lipoprotein lipase)
- CPT1A (carnitine palmitoyltransferase 1A)
- LIPE (lipase E, hormone sensitive type)
- MGLL (monoglyceride lipase)
- MOGAT3 (monoacylglycerol O-acyltransferase 3)
- CES1 (carboxylesterase 1)
- APOA1 (apolipoprotein A1)
- DGAT2 (diacylglycerol O-acyltransferase 2)
- MTTP (microsomal triglyceride transfer protein)
- SLC27A1 (solute carrier family 27 member 1)
- PNLIP (pancreatic lipase)
- PLB1 (phospholipase B1)
- PNPLA3 (patatin like domain 3, 1-acylglycerol-3-phosphate O-acyltransferase)
- PNLIPRP2 (pancreatic lipase related protein 2 (gene/pseudogene))
- CPT1B (carnitine palmitoyltransferase 1B)
- MOGAT1 (monoacylglycerol O-acyltransferase 1)
- CETP (cholesteryl ester transfer protein)
- APOE (apolipoprotein E)
- LIPA (lipase A, lysosomal acid type)
- PNLIPRP1 (pancreatic lipase related protein 1)
- MOGAT2 (monoacylglycerol O-acyltransferase 2)
- CPT2 (carnitine palmitoyltransferase 2)
- CEL (carboxyl ester lipase)
- APOA5 (apolipoprotein A5)
- APOB (apolipoprotein B)
- DGAT1 (diacylglycerol O-acyltransferase 1)
- LIPG (lipase G, endothelial type)
- CD36 (CD36 molecule (CD36 blood group))
- LIPF (lipase F, gastric type)
- LIPC (lipase C, hepatic type)
- PNPLA4 (patatin like domain 4, phospholipase and triacylglycerol lipase)
- APOC3 (apolipoprotein C3)

Set: TG(22:4(7Z,10Z,13Z,16Z)/16:0/20:4(8Z,11Z,14Z,17Z))
Link: http://www.hmdb.ca/metabolites/HMDB54662
